# Cystadenocarcinoma

Organism: Homo sapiens
Source: DisGeNET, all sources
Class: Neoplastic Process

Score below 0.1, mostly text-mined (8):
ALB, ETV6, KRAS, MUC2, MUC5AC, NTRK3, TP53, PADI4

UMLS: C0010631
